Relations of Homo sapiens GRM5 in MSigDB transcription factor motif sets, through Pathway Commons

GRM5 has its expression controlled by FOXO4; LHX3; PRRX2; TEF; VSX1.